GO term: type I oncostatin-M receptor complex
Species: Mus musculus
Database: Gene Ontology annotations
Description: A heterodimeric receptor for the cytokine oncostatin-M (OSM). In humans the receptor complex is made up of the gene products gp130 and OSMR-beta.
Identifier: GO:0005900
Parent terms: is a plasma membrane signaling receptor complex
Aspect: cellular component
Evidence codes: IDA direct assay; IEA electronic annotation; ISO sequence orthology

Genes annotated directly (2):
- Il6st (interleukin 6 signal transducer): part of, IDA PMID:39532904; IEA; ISO
- Osmr (oncostatin M receptor): part of, IDA PMID:39532904; IEA; ISO
